phasic smooth muscle contraction
Homo sapiens, Harmonizome dataset GO Biological Process Annotations 2025

A process in which force is generated within phasic smooth muscle tissue, resulting in a change in muscle geometry. Force generation involves a chemo-mechanical energy conversion step that is carried out by the actin/myosin complex activity, which generates force through ATP hydrolysis. In the phasic smooth muscle, the muscle contraction occurs without an ordered sarcomeric structure. Phasic smooth muscle contraction occurs in a series of discrete contractions and relaxations. (Gene Ontology, GO_0014821)

Link: http://amigo.geneontology.org/amigo/term/GO:0014821
Set type: biological process
Association: gene-biological process associations from curated gene annotations
Measurement: association by literature curation

Genes (12):
- EDN2 (endothelin 2)
- EDN1 (endothelin 1)
- GDNF (glial cell derived neurotrophic factor)
- NEUROG1 (neurogenin 1)
- DRD2 (dopamine receptor D2)
- EDN3 (endothelin 3)
- HTR1D (5-hydroxytryptamine receptor 1D)
- TIFAB (TIFA inhibitor)
- HTR2B (5-hydroxytryptamine receptor 2B)
- PTGER3 (prostaglandin E receptor 3)
- DCANP1 (dendritic cell associated nuclear protein 1)
- EDNRB (endothelin receptor type B)
